Organism: Rattus norvegicus
Source: Alliance of Genome Resources disease annotations
Evidence codes: IEA electronic annotation

Associated genes (5):
- Fras1: implicated via orthology, IEA based on Fras1 (Mmu)
- Frem1 (Fras1 related extracellular matrix 1): implicated via orthology, IEA based on Frem1 (Mmu)
- Frem2 (FRAS1 related extracellular matrix 2): implicated via orthology, IEA based on Frem2 (Mmu)
- Frem3 (FRAS1 related extracellular matrix 3): implicated via orthology, IEA based on Frem3 (Mmu)
- Grip1 (glutamate receptor interacting protein 1): implicated via orthology, IEA based on Grip1 (Mmu)

Disease: Fraser syndrome
A syndrome characterized by cryptophthalmos, syndactyly, ambiguous genitalia, laryngeal and genitourinary malformations, oral clefting, and mental retardation that has material basis in homozygous or compound heterozygous mutation in the FRAS1 gene on chromosome 4q21, the FREM2 gene on chromosome 13q13, or the GRIP1 gene on chromosome 12q14.
Identifier: DOID:0090001
Synonyms: cryptophthalmos-syndactyly syndrome; cryptophthalmos with other malformations
Parent terms: is a autosomal recessive disease; is a cryptophthalmia; is a syndactyly; is a syndrome; is a Urogenital Abnormalities; is a Multiple Abnormalities; is a Respiratory System Abnormalities
Child terms with annotated genes: Fraser syndrome 1 (1); Fraser syndrome 3 (1); Fraser syndrome 2 (1)
